Organism: Drosophila melanogaster
Source: FlyEnrichr library GO Biological Process 2018
Set type: genes annotated to a Gene Ontology biological process

Genes (18):
- Acer (Angiotensin-converting enzyme-related)
- arm (armadillo)
- Cat (Catalase)
- ci (cubitus interruptus)
- dsh (dishevelled)
- eve (even skipped)
- hh (hedgehog)
- kuz (kuzbanian)
- LanB1 (LanB1)
- mam (mastermind)
- mthl5 (methuselah-like 5)
- p38a (p38a MAP kinase)
- p38b (p38b MAP kinase)
- slp1 (sloppy paired 1)
- Sod2 (Superoxide dismutase 2 (Mn))
- spdo (sanpodo)
- wg (wingless)
- yki (yorkie)

Gene list: heart morphogenesis (GO:0003007)
